Organism: Mus musculus
Source: miEAA, GO Annotations indirect mature

microRNAs (33):
mmu-let-7e-5p, mmu-miR-10a-5p, mmu-miR-10b-5p, mmu-miR-1195, mmu-miR-126a-3p, mmu-miR-129-5p, mmu-miR-139-5p, mmu-miR-149-5p, mmu-miR-150-5p, mmu-miR-155-5p, mmu-miR-17-5p, mmu-miR-181b-5p, mmu-miR-1a-3p, mmu-miR-223-3p, mmu-miR-290a-5p, mmu-miR-292a-5p, mmu-miR-301b-3p, mmu-miR-3082-5p, mmu-miR-3089-5p, mmu-miR-3108-5p, mmu-miR-339-5p, mmu-miR-362-5p, mmu-miR-3971, mmu-miR-425-5p, mmu-miR-467f,
mmu-miR-5101, mmu-miR-5135, mmu-miR-532-3p, mmu-miR-665-3p, mmu-miR-669m-3p, mmu-miR-670-5p, mmu-miR-706, mmu-miR-804

microRNA set: negative regulation of epidermal growth factor receptor signaling pathway (GO:0042059)
